DOF1 binding targets (part 1 of 2)
Arabidopsis thaliana, Plant Cistrome DAP-seq (O'Malley et al. 2016)

Family: C2C2dof
Product: DOF zinc finger protein 1
GEO sample: GSM1925179
Assay: DAP-seq on native, methylated leaf genomic DNA
Peaks: 11744
Target rule: peak summit from 1,000 bp upstream to 200 bp downstream of the gene start

Genes with a peak near their start (4081):
AT3G55940, IMPA-5, AT5G25770, ANTR2, AT1G16680, AT5G07580, AT4G16560, AT1G67660, DWA2, ARF3, AT2G40120, AT1G24420, Tic20-V, GSTU22, AT5G03390, SRS3, AT4G01960, SPS2F, DREB2B, VLN2, AT3G48510, AT2G20722, AT1G01840, AT5G67140, AT4G24025,
AT5G50900, PIF3, AT3G13898, AT2G22482, AT1G04990, AT2G30540, VPS35C, PIF7, APC8, CYP702A8, ZIFL2, CXE12, AT5G22791, AT2G10940, KT1, AtSPO22, OMT1, AT2G20625, AT1G53980, PSK1, APO1, AT1G02620, AT1G67420, HCF164, AT1G19320,
AT4G23930, AT4G10520, AT5G13370, AT1G55525, XYL4, AT5G06330, AT5G60470, AT1G16750, AT1G76878, AT2G37910, AT5G47790, AT1G70740, J8, GS2, AT1G60640, RGF2, AT1G03560, AT5G44910, MYB9, POLGAMMA1, HB27, AT5G38310, PTR4, AT2G42360, G18E,
AT3G59350, AT1G70270, BAS1, AT2G40500, CYP705A8, AT1G70970, MT2B, AT5G17670, AT5G26770, AT3G26747, AT3G57400, AT2G32487, AT5G38220, NPU, AT5G52750, AT3G13650, AT4G19150, cdc2cAt, AT5G50290, AT3G42940, AT4G40040, AT2G46380, AT1G79030, HSL1, AT3G50390,
AT1G30780, DPA4, EMB1865, AT5G01732, DIN11, AT4G17280, PDF2, AT1G08050, AT3G56480, AT1G44740, AT1G69485, POLGAMMA2, AT2G46630, AT5G47540, AT1G14340, AT2G41835, AT1G34640, AT3G06620, THY-1, CDPK9, AT1G28305, AT1G69900, ROPGEF13, AT1G63510, AT2G40233,
AT5G48940, AT1G33710, AT1G64700, AT4G37560, UBQ10, GATL5, AT4G17360, bZIP19, AT5G49800, AT5G67040, CKX7, IQD13, NKS1, AT5G22550, MYB3, AT5G41140, AT1G72960, HDA6, ICU2, Iqd4, AT2G40390, AT5G63930, ENODL16, AT2G36410, AT4G33290,
AT2G37030, AT1G29850, SYP42, AT1G74010, CRK3, ARO1, AT3G22723, AT1G77400, AT5G10580, AT4G09660, RUXF, AT3G45525, SLAH1, AT2G30180, AT1G04660, AT1G71150, AT1G27200, AT5G48460, AT2G34585, AT1G45170, TPR12, AT4G00880, CYP78A9, AT5G12043, AT1G69580,
SNAP33, AT1G15090, AT4G10490, CH1, CLE19, HIT3, AT3G49060, CDF1, AT3G47210, AT3G57940, AT1G48840, FTIP1, CKX6, CIL, AT2G23440, AT3G56430, AT3G24250, AT3G29036, DPBF2, AT5G12950, NF-YB11, AT1G28100, DGK5, KNAT7, PKT3,
AT5G29613, AT3G44160, FLA13, SPL4, BLH11, AT1G73900, AT5G24155, TLP-3, PUB22, UGT72E2, AT1G52820, ERG28, APO4, AT4G14250, XPB1, AT3G51710, AT4G25835, AT1G66460, AT3G11390, AT5G48060, AT1G27385, ARIA, AT5G45920, AT1G13485, LOG5,
AT3G01450, AT2G21670, WPP1, CYP81D1, AT5G44578, AT1G53785, AT3G22670, AT4G13505, AT1G75070, SQS2, NRPB1, LCR15, AT1G61370, AT1G45403, STN1, AT5G54531, HB22, NTL9, AT4G26483, AT3G30230, ALE1, AT3G01060, AT1G43171, AT5G21090, AT3G57990,
AT2G32000, AT3G23960, AT5G09720, MEE62, AT1G28580, AT3G09380, AT3G47070, FOA1, KCS10, ATL5, AT4G36430, AT3G10190, AT5G15265, AT3G44220, TT16, AT1G06560, AT3G04600, EXL2, GH9C3, AT1G80360, CBF4, AT3G17490, MES7, AT3G13770, AT5G53570,
AT2G32730, A/N-InvB, TTR1, AT2G23790, AT1G70470, AT5G66607, EXPA15, AT1G35375, MKK3, AT2G31110, AT2G44660, AT4G30790, ABCC3, RLP19, AT3G53950, AT5G03590, SQE6, AT1G44608, AT3G12915, AT5G23400, FRS12, WRKY27, AT1G15840, RTFL9, AT1G21530,
NAC101, RIC7, AT1G70960, ELO1, SHV3, AT5G59840, AT3G18450, MIR781a, CRK2, AT1G25500, AT4G21580, OVA1, NAC052, AT4G34220, IDN2, SOS3, MC9, AT3G51070, ACT9, AT1G61320, AT1G60783, AT1G09575, STH, AT1G21140, AT4G27450,
ACT12, PPC1, GLR3.6, PUP5, MCM5, VAM3, AT1G75810, AT2G24513, AT5G66820, AT1G24256, AT3G27400, AT1G51610, AT2G46200, STP4, ACHT5, PHT1;5, AT3G15260, AT5G40540, AT3G22620, AT1G18280, JAL34, AT1G29810, AT3G29080, AT5G42660, AT4G31248,
AT4G03230, GSL1, MEF3, AT2G44310, GSTF3, LCR57, CLO4, LOG2, AT1G62270, AT2G03770, AT5G07360, AT5G37840, CRR6, AT5G65000, AT4G38250, AT3G62010, AT5G14160, CYP86A2, ECT9, AT1G47390, AGL71, AT4G18340, MIR851, AT3G25233, UNE1,
AT3G19100, AT5G38000, AT5G11580, AT1G51970, AT5G09461, AT5G04310, AT5G11370, AT5G59540, AT4G36520, AT3G21680, AT1G77020, AS1, AT2G45460, GATA1, LPP4, AGL56, AT5G53740, LCR35, AT3G06390, GH9B8, AT1G16220, AT2G21210, ALG12, AT5G26630, AT3G09980,
AT5G03830, AT3G17500, AT3G60510, AT1G21528, MYB61, AT4G29620, BTI2, CHR4, MYB115, AT1G13605, DEG8, AT3G22580, AT4G13450, DCL3, AT3G07710, ELO3, EFE, IREG1, AT1G14040, AT1G55840, AT4G22560, emb1997, AT2G01010, ATMYC1, UGT85A1,
AT3G32160, AT2G22600, IDD11, AT1G65481, AHL18, AT3G13630, AT1G07850, E2F3, AT4G36140, DTA4, AT3G57120, AT1G80620, SCRL20, AT3G07620, AT2G22080, GDCH, MES3, AT5G17850, CDC20.4, RHD6, LCR30, AT5G22310, AT1G50020, PRAF1, AT1G49470,
AT1G66510, AT1G03746, ROPGEF2, MP, AT5G01250, AT5G38155, AT1G77060, TIC110, CYP71A13, AT2G05270, NPC2, AT4G31280, AT5G45320, IMB1, TCP1, AT1G05320, RPS14, AT4G37445, AT1G06360, AT4G28380, MBD9, AT4G28775, AT3G27330, MIR771, AT4G36470,
AT3G03010, EHD1, TBL35, VPS28-1, AT5G56920, EDL3, MIR831, AT5G41760, AT2G23700, PUB43, AT3G60800, AT2G13295, AT3G17580, AT3G07540, LpxB, AT2G05510, MIR417, CSTF77, CENP-C, AT3G13130, AT1G64920, AT5G24620, AT1G53625, NAC046, PRK4,
AT2G32090, UGE2, AT2G28310, AT1G77750, AT2G42030, MES5, AT1G64355, AT1G14630, AT5G16567, AT3G42830, SULTR2;1, AT3G06340, AT3G51230, AGL28, AT4G35380, TRM14, AT3G08762, AT3G22968, AT5G61680, MIR319a, AT5G06480, AT1G67350, PRP4, MIR167c, AT2G18193,
NP3, KAN2, AT1G13920, ATN, WRKY17, TPR14, HK2, AT1G22170, ZFP1, VPS46.2, AT1G47497, AT1G53030, RPS17, NADP-ME4, AT5G04080, AT1G52320, AT1G48530, LARP1a, XIF, AT3G50350, AT5G02330, AT1G18270, emb1129, AT5G23360, MYB62,
TCP4, GATA3, MBD4, CUC3, CYP76C3, AT5G61570, ABA4, AT2G28480, PIN4, CHR11, AT1G12810, PTI1-4, BBX16, FBS4, AT2G30020, ACS7, ALDH2B4, GDU6, ROC5, AT1G31940, MYB107, GUS3, CDT1, AT5G64341, AT2G47250,
AT1G13670, AT4G22212, TOP6B, AT1G58110, sks18, AT4G04960, GSTU3, AT4G12100, RPN10, AT5G22490, AT1G80930, MLP328, AT5G51270, AT4G17565, AT1G33250, CRK27, AT4G27660, AT1G27290, KUF1, CYCT1;4, AT1G03620, AT4G33700, AFB4, AT3G26750, ANX2,
AT4G27740, AT5G54090, IMPA-7, AT3G42728, AT3G58730, WRKY28, AT1G16210, HAC5, AT2G29810, CYCA2;4, AT4G28920, HMG2, AT1G20360, AT4G17250, AT2G36570, AT1G17340, AT1G64290, AT1G20800, AT4G38730, AT5G56100, ARI9, SUP, AT2G18410, AT5G43210, TRP1,
AT1G29670, AT4G11320, AT2G04675, scpl10, AT5G05365, AT5G15560, AT2G34400, emb2204, TCP20, AT3G15300, CA2, AT3G60450, G6PD1, AT1G70185, EIN4, AT4G27560, CYP705A12, GSTU10, AT1G54460, PPa2, AT2G28410, AT1G36950, MIR418, CGLD27, LAG13,
NUDT8, AT4G00910, AT4G34588, MIR166c, AT1G76190, AT3G04732, SLAH2, AT2G19582, AT5G35160, CRF6, C/VIF2, SDP6, AT3G51990, AT3G44830, AT2G25220, AT1G06340, DOF2, AT5G63135, AT5G05830, AT4G11120, GATA12, TAPX, AT3G58420, XTH11, AT3G11690,
XCP1, LHCB2.1, RABA4C, LOJ, AT4G03635, AT3G12210, AT2G27730, LBD39, AT4G39240, AT5G60142, AT1G05640, AT2G43795, AT3G25470, AT1G72570, XTH9, AT2G18876, AT5G56040, AT5G40640, AT1G31250, LEP, CHX18, LCB1, CYP51G1, EXPA14, AT2G38970,
AT3G62270, HCF106, AT5G28620, AT5G62080, AT5G19900, AT5G25410, SWEETIE, AT5G49280, TT7, MIR398a, AT3G47130, AT4G24565, AT4G24030, AT1G63520, CCB1, AT3G60810, AT1G69990, GPP1, AT2G42100, ATZW10, AT5G53410, AT5G17960, AT5G46080, AT4G15930, AT3G23420,
CID12, AT5G18475, AT2G04090, AT5G35735, LOL2, HRS1, AT5G01980, UGT76E1, SLD2, PTF1, AT2G44000, AT1G62170, AT4G26540, AT4G24420, AT5G45910, AT1G05710, AT3G45275, AT2G30940, SUS3, CSD1, HDG4, AT4G32140, MYB55, AT2G27650, AT1G78865,
CDKD1;1, AT3G11420, MIR166b, AT1G79780, AT5G15948, CYP706A4, HSP70, AT5G48175, AT5G52940, AT1G11925, AT1G67340, GLTP2, AT1G50820, AT3G18500, AT3G58890, PUM4, AT3G62930, COI1, TLP1, AT2G25590, AT1G22700, AT5G22555, AT1G16870, RSL4, EDA40,
PHP, AT1G30660, AT2G19796, PUM19, AT5G48657, AT3G51057, AT1G05060, AT4G17810, AT1G15450, AT2G27140, AT5G56880, BRL1, AT3G27230, AT2G41905, CAM5, AT2G14690, EDR2, AT3G43431, AT2G18180, AT2G23680, AT5G03870, AT3G15357, AT1G26180, FZR2, AT1G13380,
LOX4, AT1G66173, AT2G40400, AT4G09970, AT1G05540, AT5G57060, DJ1A, AT3G07690, TMT1, AT3G10035, AT5G24880, AT5G61330, AT2G32190, AT4G02660, DAR3, BEH3, AT4G03120, AT4G32350, FAS2, AT3G25030, PDF2.5, AT2G45540, AT3G16560, SIP2;1, AT3G56930,
AT4G19440, AT2G35155, U3B, AT2G45340, CRY2, MKK6, AT3G18773, AT1G67880, AT1G13480, PAL3, AT3G52520, AUG4, MYB119, LUL4, AT5G48470, TAS1A, AT4G14020, AT4G38670, AT5G06685, PDE345, AT2G13630, AT3G20200, AT5G57910, AGP9, LRX3,
AT2G14270, AT5G02670, UGE3, AT4G05060, AT4G22720, ALL1, BUBR1, AT2G33090, AT1G66500, AT2G21420, KCS5, AT3G50780, AT1G63730, PUX3, AT5G41060, PG1, AT3G19460, LOG4, AT1G68585, RLP46, TBL1, ASA1, PGR7, AT2G03270, AT3G55930,
EXO70H4, emb1381, AT3G08810, AT2G46900, MC8, AT3G05220, CLE9, AT5G15030, BBX17, ACBP3, AT2G30050, ENODL15, AT3G44780, TOC64-V, AT4G03140, AT5G07790, AT5G03890, AT2G28660, VAP27-2, AT3G10880, AT3G45630, AT3G05327, RR22, TMKL1, AT3G11880,
AT3G61898, AT5G33330, AT2G26440, AT2G35170, AT5G43000, AT4G37240, NAP, PME3, AT3G27700, AT3G16350, APT4, AT4G01455, AT4G19050, PSD, AT5G01090, AT4G27590, SK9, PFA-DSP2, UVR3, AT5G22190, AT1G53035, MES11, AT1G14820, AT4G08170, MPC,
AT2G22660, TPS13, NST-K1, BCAT7, AT4G29680, AGL62, AT3G47200, AT3G18940, RAC10, AT4G37180, AT3G19850, mSFC1, GA2OX2, AT3G20260, AT4G10480, AT4G30820, DHDPS1, AT1G45010, AT1G70130, AT4G18630, PAP20, ACS, AT2G18750, AT5G53880, AT1G44674,
AT4G00890, AT2G39790, AT2G34380, PDV2, PYL4, AT2G19350, AT2G38830, GSTF11, AT5G65600, HVA22B, PP2-A1, ADR1-L2, AT5G12890, AT5G52280, MSL9, AT1G49230, AT4G32860, AT4G28100, EMB3113, AT1G09250, AT4G20095, AT5G22788, RUL1, SPDS1, AT1G71870,
NTRC, AT2G27402, AT2G42320, RUG1, AT3G25090, AT5G17630, AT5G10290, AtS40-3, CYP71B8, AT2G03740, AT5G46710, AT1G48780, AT4G27620, AT4G08990, TBL43, PLIM2b, AT5G44306, GLU1, AT4G28800, AT1G18871, AT1G67238, AT3G02620, CAM4, AT2G34150, NPH3,
NAC6, U2.2, AT2G40520, AT5G36260, AT1G11960, IAA18, NADP-ME2, AT5G18500, SDR1, BRL3, AT1G44542, AT5G23170, AT4G15990, AT1G16430, AT1G48200, AT3G27040, ROC7, BGLU10, PXMT1, AT2G44600, AT1G70810, AT3G61310, ENT6, ABCG40, AT4G29035,
AT1G11380, FBP7, BEL10, AT5G16610, AT4G00895, AREB3, AT3G13310, AT4G09500, ABA2, AT4G30670, AT1G75050, AT1G34320, AT2G45590, AT1G28570, MEE40, AT3G22940, AT5G62910, FD3, FRA8, AT4G28290, AT3G05937, REV, AT1G62085, CRR2, PDLP7,
PI, ABCB9, AT3G16230, AT1G61600, AT5G18950, AT1G67170, ARP1, AT3G06142, AT1G53705, mtLPD2, AT3G43430, PHV, LTL1, AT2G34670, AT3G57450, AT5G39380, CML11, AT4G13990, AT3G29130, ASY3, AT1G31440, MIR862, AT2G40116, AT4G11680, AT4G22170,
AT3G05545, AT4G21520, AT4G04670, GID1C, AT1G27690, AT4G22160, SK4, AT1G29120, LD, MIR395e, AT2G26267, AGL24, E13L3, AT1G14770, CKA1, AT1G52460, AT3G45390, AT4G32340, JMJ18, AT1G19160, AT5G57330, AT3G10760, PP2-A2, AT2G01710, ASD2,
ABCI14, AT3G17350, AT2G16019, FUR1, AT1G11370, AT1G07520, AT1G69420, AT2G47120, AT5G01881, AT1G08890, PAP18, AT2G26730, AT2G19010, AT2G40290, RGS1, AT2G06562, AT2G43990, UGT73B3, SK41, AT1G26550, RVE2, AT5G23390, AT1G67000, AT2G46455, AT1G68820,
AT1G55475, PIP1B, SHP1, AT5G55750, AT3G20557, AT2G24755, AT4G07965, AT3G63070, AT2G05580, AT3G27027, AT1G07690, NdhN, GAT1_2.1, VLN4, AT1G28190, AT1G18770, AT3G03350, AT1G15420, UGT89B1, AT5G01030, AT3G44171, AT4G31830, PRA1.B6, AT1G58602, AT3G12180,
ALIS1, AT4G39700, AT3G22072, PP2-B1, AT3G29255, AT1G67325, ARL2, AT1G60060, AT5G11500, TES, PPC3, UGE1, RHS8, AT1G21475, AT1G62045, CLE45, AT5G65687, NOL, TOC120, AT1G21800, AHG11, SCPL15, AT2G36950, ABCG14, AT4G02480,
EBS3, BKI1, CLE44, BZO1, LACS3, AT2G34200, AT4G31640, LBD10, AT2G30620, BBX13, AT1G27135, AT3G58880, AT2G38995, ATSERAT3;1, GBF6, AT5G13760, AT4G26470, AT5G15660, AT1G10120, AT4G01460, AT5G01880, AT5G65920, AT5G54720, AT5G63410, MTM2,
MEF29, AT1G67530, AT2G20320, AT5G18470, AT1G70944, AT2G18770, AT1G78820, AT3G05936, AT3G04855, AT4G38560, AT4G05265, CRN, AT1G06475, WRKY54, AT5G12236, EHB1, ATMND1, AT5G24710, AT5G49950, AT1G67720, UBQ9, AT2G23890, AT4G33160, AT3G01435, AT1G07280,
AT4G13590, GRF1, AT5G25050, CYP722A1, AT3G25850, AT1G07120, AT1G70870, AT3G30345, AT3G54270, AT3G46880, AT2G24420, AT4G28650, AT1G72580, EMB1467, MOB1-like, PERK1, LEW1, SYTD, NPY2, AT1G74150, CRK7, AT5G01590, NAC005, AT4G37690, AT4G28770,
HXK3, AT4G16080, NIMIN-2, FRUCT5, AT3G18900, ENDO5, AT4G09880, ALMT9, AT3G50120, AT1G61920, AT4G36180, MIR822, AT3G22510, AT3G17940, AT1G53010, AT5G67490, AT2G16210, AT5G04710, AT1G08670, AT2G33840, AT5G45540, AT4G37280, AT5G11780, AT5G23350, CYCP4;1,
AT4G16447, RHA2B, AT4G00893, SYP112, AT2G43865, ERD7, CHR38, BBX29, AtRZ-1b, KINESIN-13A, AT3G21600, MLO12, PHT1;2, ATL4H, AT5G21030, AT3G12430, AT4G06490, AT1G10610, AT1G71695, AT1G27240, KLCR2, CASP5, AT1G80133, AT1G03743, AT3G10015,
AT3G20380, CO, PUB4, AT1G53430, PUM11, AT1G08760, AT2G26050, AT5G23760, GLU2, NRPB6A, AT5G15360, ATMAK3, AT5G13880, NRPD1A, AT1G76360, AT1G20210, TRM5, AT5G67340, HSF1, AT5G56050, AT5G61890, MSL5, AT2G21680, AT4G34540, SWEET13,
H2AXA, AT2G24410, BBX30, NP1, emb1138, AT3G44810, GPX2, AT5G20160, WRKY18, BZS1, AT3G20270, AT3G58310, AT5G67090, AT2G01820, AT2G22730, AT2G22760, AT3G15800, BBX8, AT3G11230, MAKR5, SUC5, AT5G16720, RGF3, MORF1, SIP4,
AT2G25320, GA2OX4, EMB1444, FAP2, AT4G37250, SUS6, AT1G65780, AT2G32280, BAN, AT2G20613, AT5G35970, AT5G43180, AT5G66500, AT1G78880, AT3G50020, AT1G55800, AT2G28320, MYR1, LCR48, AT2G03500, HAM4, AT3G46720, AT5G47150, AT4G34810, JAL23,
GSTL3, HIR2, AT5G03580, AT3G19330, PDF2.1, AT5G01140, PUP2, WRKY62, GLR3.5, AT1G12440, AT1G17500, AT1G31772, UBC36, NDPK2, AT2G18070, AT5G18420, FUT11, AT2G43340, AT4G39750, AT1G30600, PRK1, CDF2, RTFL2, AT1G63410, IBR3,
AT1G20135, AT5G06610, AT1G20550, AT3G07210, AT4G19180, AT1G07476, AT1G01305, AT3G54410, PP2-A10, AT1G16760, AT3G53010, AT3G02120, ARO4, GONST4, UGT84A3, KAT1, AT1G43910, LCR3, ERD4, AT5G04020, AT3G29633, AT4G32475, RLP48, NRAMP3, AT2G18162,
AT4G38050, AT1G70030, NF-YC7, AT3G03880, BON2, AT4G03565, LSH1, AT3G59850, AT1G02610, AT5G50860, AT2G30960, AT1G80831, AT5G66440, IDD14, AT1G56385, AT3G51870, AT3G06435, AT5G09445, NAC097, AT5G41620, AT4G11560, HB1, OFP2, AT2G28085, SFH3,
AT1G47317, UNE2, NUDX27, AT5G12360, AT2G32785, AT3G10580, AT3G49930, AT1G58060, AT2G01020, AIL7, AT5G26280, WOX14, bHLH121, AT5G42720, AT1G22882, AT1G76405, AT5G38170, AT5G54400, ARP4, RKL1, PTL, HB-2, AT2G27500, ABCG9, AT4G29650,
BLT, CIB5, AT1G29790, MSR1, AT4G15830, AT1G33607, AT2G27700, AT4G29420, ECT2, AT4G05270, AT2G26511, AT5G19700, ENODL10, AT5G59660, AT3G08620, AT1G02740, AT1G62250, AT3G07500, AT3G55240, AT5G40860, ARI15, AT5G14920, AT2G17295, HEB1, AT3G07290,
DGL, AGO3, AT5G40830, BEE2, AT2G27280, AT2G25565, TOM20-3, AT4G17760, AT4G11950, SUVR2, AT1G61730, AT3G27884, AT5G26740, AT1G76070, AT4G13530, AT4G16680, SUT2, AT2G10537, HL, AT5G25475, ACHT4, AT5G46874, AT3G23930, TRM24, AAE18,
AT3G49725, AT5G55830, MAGO, SCAB1, AT5G51410, AT3G62040, AT5G45020, AT3G07320, AT1G48210, AT2G26030, AT2G28150, CAND1, AT1G22600, AT5G12270, MEE21, AT4G14301, PHS2, AT5G57710, AT4G18850, KEA1, NAT8, HAE, AT3G28540, NFU4, MED19A,
LCR41, PTB3, AT2G33720, NHL25, AT5G19257, AT3G58690, AT1G15370, AT1G72416, AT1G03730, AT2G15830, DBP1, AT5G50012, XTH28, SUA, AT5G01960, AT1G79170, NAC088, AT4G38660, MIR166f, AT4G16807, AT1G04430, TOM22-V, AT5G51570, UBC14, AT1G26610,
AT2G24280, AT3G02710, AT1G66235, AT2G43445, AT5G67200, PSRP2, CP12-1, AT1G62320, AT3G30391, MLO10, AT5G26800, AT5G16030, AT5G28040, AT1G76994, LHCA4, AT3G02910, AT2G14692, RCI2A, bZIP2, AT2G38610, AT4G13580, OCT1, AT1G63470, AT4G15670, GLX1,
AT3G61950, AT3G26430, AT5G56745, MSD1, AT5G16090, AT5G56690, AT1G19000, LCR, GUT2, PGI1, APRL6, WRKY8, NPY5, AT3G13594, AT1G65160, PDF1.2c, EDA14, PEX3-1, AT4G35987, AT3G25670, AT4G15840, TKPR2, LGT8, AT3G03510, RABA1b,
AT5G24390, MYR2, DAG1, MES10, YSL8, AT4G05220, AT3G59070, AT5G43960, AT1G65342, RBL2, AT2G19572, WRKY4, AT5G07040, AT5G58410, AT1G69250, BLI, GH3.9, AT3G03000, AT1G51730, GAUT2, AT3G23190, MAPKKK5, AT5G58340, AT5G19960, AT1G79520,
KAN3, NRP1, AT1G72500, AT1G70150, AT3G02360, AT4G19925, AT2G32210, AT5G41470, AT3G49650, AT1G71828, AT5G22810, AT1G21740, MEE47, DPMS3, AT3G58720, ADG1, AT1G73875, PUB17, AT5G60400, AT2G35880, AT5G17795, AT5G56850, AT1G16635, AT1G78250, AT3G02290,
AT1G05310, ATL63, AGL6, AT3G20490, DDI1, AT1G22330, AT1G11970, AT4G15650, BGLU41, SUT4, AT3G49960, MIR837, OFP12, AT1G05805, IAR4, PDE340, AT3G49150, KIN10, AT3G56510, ARD1, AT5G51360, PAP1, UCP5, AT3G57600, AT3G48420,
AT1G80120, AT3G07930, AT5G50011, AT4G37860, AT1G61105, GSTT2, ZFP8, AT5G66560, VDAC2, RRS1, AT4G14090, AT4G08868, AT2G01970, XCP2, AT1G80245, AT1G07650, GH9C2, HEMG2, EML2, EXPA9, AT3G26040, AT2G34540, MYB84, MYB41, BBX12,
AT1G10750, AT1G68430, AT5G22780, AT2G25650, AT4G26490, MGL, RPL, AT5G39471, AT3G61610, AT2G04020, AT4G24231, AT5G53144, AT3G50810, IBR5, EYE, ADS1, AT1G14710, AT3G41761, Tic22-III, AT1G11550, UBP22, AT2G02880, EXO, bZIP7, AT2G19700,
AT5G24600, AT3G61790, AT5G38270, CSY2, AT5G64220, AT5G52070, AT3G27150, AT1G25320, AT3G29797, AT3G02300, AT3G45160, AT4G25980, PAN, EP1, AT1G08160, AT2G14290, DSK2, AT5G47180, ARFB1A, MYA2, AT5G02680, AT4G28811, TAS3b, AT1G64180, AT1G19430,
AT3G27390, XBCP3, AT4G09462, AT1G05670, AT2G34140, TBL26, AT5G44260, bZIP16, GLR2.2, AT3G43402, AT3G43900, AT1G76610, SC3, AT5G08480, RING, AT5G27889, GUT1, AT1G73660, RTNLB3, AT5G36190, AT4G33170, AT4G00305, AT2G16245, AT1G44790, GNA1,
AT4G19645, AT4G19200, AT2G35540, AT3G03700, WRKY59, SETH6, AT5G48750, AT1G71420, HVA22F, MSL6, AT3G05725, AT1G64620, AT1G63110, AT2G32850, AT3G29280, RAP2.2, RPS4, CYP715A1, AT5G56890, AVP1, DPL1, AT5G01950, AT3G11860, CVP2, AT5G12910,
AT4G24060, SGR9, SYP31, PIP5K9, APK3, AT2G13720, AT4G32924, AT2G25690, AT1G56210, AT1G66420, AT3G15578, CYCA1;1, AT1G13010, LAC8, ATCHX1, GATA6, ATFP8, AT3G06770, AT2G26882, AT1G24130, AT3G22970, PHB, ZAT11, AT5G38760, EMB2719,
AT1G20690, LGO, MIR166d, AT1G70110, IRX15-L, AT3G27320, ERF104, AT3G54290, AtHB23, AT1G65050, AT1G14180, AT5G14090, AT1G18210, AT3G41768, FOLK, PAD3, AT5G23240, AT1G45332, HK1, AT1G49610, AT5G42146, AT1G53660, AT5G12900, F8H, PWP2,
MSP2, BZIP25, AT4G36970, scpl14, AT1G01390, AT5G39230, FUT2, AT4G17960, AT3G54550, KNU, AT4G37210, PK1B, AT4G26701, Cpn60beta2, ATBFRUCT1, AT2G27360, LDA, UVH6, IAA15, SFR2, AT4G03115, AT4G22980, BZIP9, GulLO3, AT5G58640,
EIN3, AT3G28620, AT3G44716, AT1G78110, AT4G10613, AT5G39580, AT3G63340, NUDX25, ERL2, AT2G03250, AT3G02690, AT2G16020, AT2G20721, TPS2, AT1G62350, AT3G17560, AT1G61240, AT3G16280, AT5G19060, WRKY32, AT5G62800, CASP, NAS4, SAP130a, AT5G60630,
SSL1, AT4G19740, AT5G26080, PPa1, AT5G28690, AT5G13770, FAD2, AT2G44300, AT2G29770, AT2G35580, AT5G26330, AT1G21520, AT2G18140, AT1G15670, AT2G19540, AT1G18070, AAE17, SPL5, AT1G05450, MIR866, AT5G53730, AT1G68780, AT1G62310, AT3G20898, AT5G46770,
AT2G37420, AT2G24140, OLEO3, AT4G01671, AT4G11450, AT2G36520, AT2G22941, AT2G38150, AT2G18780, AT4G26040, AT5G42570, AT5G23850, AT5G15845, AT5G21105, AT1G29560, MIR867, DAD1, AT4G37660, AT1G19010, AT3G63270, AT5G06570, AT3G58770, UMAMIT23, AT3G05600, AT5G67630,
AT2G16240, HSP1, AT1G76140, AT1G07200, AT2G16200, AT3G30220, AT4G33110, AT1G22440, DL1C, AT5G25280, TOC75-IV, MIR399a, TOE2, CLE18, AT2G08986, GALT1, AT1G76660, AT2G42975, LAS, UBP1, ASL5, AT5G41050, AT1G02070, AT5G14940, TRN2,
DAR7, CYCB2;4, AT1G65810, GLIP3, SKIP5, VPS60.1, AT4G09950, TMK1, NUP1, AT3G15690, AT3G56760, AT5G38440, AT3G25120, AT3G05230, AT3G61825, AT3G48550, CYP71B36, AT4G36590, AT4G31660, AT3G57072, AT3G27809, YSL3, AT5G65300, AT2G39870, AT2G36150,
AT3G11402, AT2G18590, AT5G62576, AT3G23955, TAF2, AT4G00270, AT1G03320, AT1G02020, AT1G07580, AT5G49960, AT1G49390, AT3G19055, AT1G09040, AT5G46420, AT3G09800, GSTF10, AT3G29075, AT1G80870, AT3G16180, ML1, NAC096, AT2G19650, AT5G43390, AT4G36750, AT1G27330
